superficial stratum of CoPD
Mus musculus (genes given as human orthologs), Harmonizome dataset Allen Brain Atlas Adult Mouse Brain Tissue Gene Expression Profiles

Set type: tissue
Association: gene-tissue associations by differential expression of gene across tissues
Measurement: gene expression by in situ hybridization

High expression (798):
KIAA0232, MIB2, ELMO2, TOLLIP, KCNJ11, DCAF13, ZFTA, DNM1, FBXO25, SIN3B, NDUFS4, SLITRK3, SMARCA5, CHCHD3, ST18, MBD3, TRPC6, KLF13, CRY1, ATP6V1F, NARF, UNC5A, PLCG1, NXT2, PHIP,
NSUN7, VPS45, SMARCD1, RANBP6, SLC4A7, DCPS, PIP4K2C, CNNM1, DDX41, ZFPM2, LYST, ZBTB17, ELP1, WIPI1, IFT20, CARMIL1, KCNJ3, MAU2, PDE4DIP, CTSA, RPS14, MARK2, KLHL9, ZKSCAN1, SEC23IP,
MED13, DUSP4, FCRL1, CXXC1, ZNF566, RSL1D1, HEBP1, SHPRH, UBXN1, CDC23, CCAR1, TRIT1, API5, CERS6, CLP1, BABAM2, POLG, GPD2, PLCB2, ZCCHC7, HTR4, SRRT, SREK1, RASL10A, CRLF1,
DUSP7, RAP2B, MED16, UBE2D1, SORBS1, FDXR, TNF, TANC1, STK11, NCK1, MED17, KDM4C, DIMT1, C19orf18, CSDE1, BBS10, LRRTM4, GPN1, CYP7B1, PROX1, PLA2G1B, NT5C1A, SAFB2, NUP214, SHISA7,
RNF141, LINGO2, CCNL1, INTS6, NPRL3, DSP, SPO11, PRDM5, ZNF512B, BPTF, NOP58, EHD1, SHISA9, ITM2B, TSNAX, HDGFL2, PCGF6, RBM15, LZTR1, PDE6C, YPEL4, PJA2, KRT5, NOB1, NDUFS3,
TTC4, SNTB2, WIPF2, RAB40B, OR6N1, SUMO2, SLC25A27, PPP4R2, WDFY1, BMS1, SLC25A42, SGSM2, GNG10, EPHA7, RFX6, RPL18A, TDO2, ZMAT2, MTCH1, ZBTB10, SF3A3, LRP6, RPRD1A, GPBP1, UBP1,
RTF2, VGLL2, RAPGEF5, SLC25A34, KLHL22, STX6, VPS13C, LRP1B, SERINC4, KMT2E, LDAH, PNKP, RPS15A, UBQLN2, IP6K2, CNOT8, PRDM2, ZC3HAV1, SLC16A7, COX7A2L, STX5, ISLR2, VCF1, CNRIP1, DHX32,
ARSJ, UBQLNL, MCM6, SHKBP1, HEY1, PIP4K2A, DGKA, KBTBD11, UBALD2, NR2C2AP, ZBTB20, FYCO1, EDEM2, MMD2, CBR4, ZNF226, PIAS2, MPHOSPH10, SFI1, FBXW11, THAP11, RBM12B, GLIS3, TBC1D22A, ATXN7L2,
KRTDAP, COPZ1, DHRS7B, GPR34, CCDC47, RCC2, YWHAG, TBC1D20, NIPSNAP1, RNF114, ACAP2, ZNF280D, TAF1A, RNASE11, LRFN5, NSF, SYS1, CYS1, TIA1, KRT81, CHORDC1, CDK7, CIRSR, PPFIA2, MYO1H,
GPC4, IPPK, SPTBN1, NAA40, MAP3K2, RNF169, SNRPA1, EIF3L, MED12L, PPP1R11, PPRC1, CTTNBP2NL, RASAL2, CHID1, TST, RNF19A, MSL2, DAPK1, GGA1, UNC79, NTNG2, ST6GALNAC3, UBALD1, ADGB, MAS1,
PCDHB8, TANC2, ZNF106, DIP2C, SLC7A14, GCDH, FAM220A, SPRY4, DOT1L, VWA3B, IL1RAP, ACOT13, TNRC6C, PPP1CB, TTYH3, EMG1, MAPK8IP3, TCP11L2, SERPINI2, WDR26, PDS5A, TTC13, TTC16, MFSD1, DCTN4,
SEC11A, ADAMTSL1, ARPC2, CSF2RA, GREM1, FAF2, DCTN2, NUDT13, RTCB, CLVS2, GTF2F1, CBFA2T3, SMOC2, SERPINF2, PPP1R26, RPL17, SRSF10, CRTC1, DNAJC5B, STX2, OAZ1, PIP5K1A, GTSF1, IFT43, KDM6B,
THNSL2, CBFB, OR10P1, TAFA2, C2CD5, PKIA, ANXA10, XRN1, PAX3, GGT7, REEP2, OLFM4, CCDC169-SOHLH2, SPSB2, BCL7A, MAP7D3, MTMR1, CCDC51, ITGA7, RGS7BP, MIA, TRIM44, ACSS1, FAM117B, NT5E,
SUSD4, RRAS2, RBM28, TLCD2, VPS4B, SMARCAD1, EZH1, FUCA1, EMSY, SPG21, MVP, MGA, PELP1, GRINA, PDCD1LG2, DNAJC14, SPOCK3, SYT14, WDR64, PITX1, UCHL3, PCMTD2, TRIM11, ZEB1, CRX,
GID4, C4orf46, SYT7, MAZ, FHIP1A, RPL10, CYTH1, ZSWIM4, NOL4L, PPP1R3B, PRDX5, ABHD17C, ZNF496, NPR2, CHMP3, FLCN, CDH9, ZMYM2, PDZD11, FSIP1, MYCBP, PDAP1, SLIT3, MEGF9, MLYCD,
MED25, ZNF189, TDP1, C1QL2, CCDC12, NCOA3, PCGF5, SENP6, GLRX2, OR10A2, IQGAP2, MPI, STXBP6, RRP15, WDR77, TASOR, NTF3, NUP98, MFN2, NADK, SIPA1L2, ARMCX2, SHE, SIPA1L3, WDR75,
GPS1, KCTD6, NUCKS1, JRKL, DPP7, SSBP1, HMBOX1, HNRNPK, CPLANE2, TBC1D21, TNIK, SEC24D, SFSWAP, ADAMTS17, HECTD4, PLOD2, CIITA, TIAL1, TNFRSF25, DUS3L, ABCC4, SYCP1, ANAPC16, MARCHF11, SNRNP40,
SNX15, ANKRD45, ARID4A, BCL11B, TRAPPC14, EID1, CACNG8, GNL1, ATL2, FAM114A2, PIGH, SSRP1, BZW2, CRAMP1, ADGRV1, TOB2, YTHDF1, CDC42BPA, STK32B, RSAD2, INPP5J, AGO2, CMTM2, SPDEF, CNOT3,
MTMR12, DTWD2, FABP4, NFIA, KREMEN1, RPL27, ZFP1, SPINK8, LOC100506944, PBX2, NR2C2, ZNF799, LCT, DERL1, SH3GL1, BDNF, MFSD8, RPL26, GNAQ, RPS26, SENP2, MRPS9, FAM217B, ARHGAP20, OR2V2,
ATP6V0E2, DALRD3, PGM2L1, KMT5B, TMEM243, GTPBP1, TTLL10, EHMT1, INTS12, PKIB, SLF2, SLC39A11, CADM2, EME1, MAPK3, HNRNPM, FREY1, DVL1, HNRNPH1, RFX2, DRD3, TCF12, RERE, PPP1R13B, ITGAM,
CNKSR2, XPR1, PCNX4, GZF1, DGKI, LMX1A, CD2, FAM133B, CCDC85A, ABHD13, PLEKHM3, DDX21, OR51E1, GABRA5, RFX3, CGA, ZNF18, MORN2, TBX22, RALGAPA2, FAM13C, KCTD21, FYN, COX20, SPEF2,
INTS14, ABI1, ZNF608, PTPRA, CFDP1, TRIM32, CLPSL2, PIGS, SNAPIN, RB1, DBNDD2, AMBRA1, SUZ12, TMEM68, C6orf62, FBXO34, SYT5, SLC38A5, MECOM, GPR151, PLA2G4F, SYCP2, SESTD1, ONECUT1, ARHGAP39,
TTC29, NET1, MICOS13, MTG2, NOP53, TYW5, UBE2E2, TMEM17, PLEKHA2, RNF122, CBX6, ELP2, TMEM179B, SENP3, SLC26A4, CHRNA3, ZPLD1, SFMBT1, SLC12A6, RPTOR, ZC3H12A, PTCHD4, MRPL1, ST3GAL6, MFAP3,
KMT2C, CDC40, TXNDC9, UGGT2, RHOT1, SPATA2, CFP, TMPRSS11F, NFKB2, PDE3A, KSR1, DPP4, TOE1, THOC2, DSG4, GARRE1, ITPKA, ZNF592, FXYD3, IFT122, P4HB, FAM135B, VPS16, GANAB, HAGH,
NOP2, SP3, PLCL1, PXYLP1, SKIC8, KPNA4, RIIAD1, CYP2C8, ARID1B, SP1, FST, RYR1, OR3A3, RPL15, BRD10, PLEKHG5, SNRPD1, RHBDL1, MID1, N4BP1, OR4C3, KIF13A, SLC29A4, B9D2, SPON1,
UQCC4, MTDH, KCTD4, CASP16P, MAF1, FLVCR1, FBH1, MAT2A, RLN1, IFT54, DCAKD, GLO1, VPS35, ANXA11, ARHGAP12, C9orf43, ASAP2, CREBBP, CCDC17, OGA, ZC3H3, RELCH, MINDY3, DHDDS, SLC7A11,
NEUROD2, CACNA1H, PAQR3, TMOD1, VWF, ABCA12, GRIN2A, UTP11, GFRA4, CLEC16A, KLRB1, KIF9, DNAL4, TMEM266, ANGEL2, TSGA10, ATP13A1, KLHL28, ARFGAP1, ACVR1, RIN3, ZNF579, RFC1, DNAJC9, TYK2,
MICAL2, NXPH2, H2BW2, VPS13B, ZEB2, TAB2, CFAP157, ERCC6L2, AUTS2, TRIM40, VIPR2, C1R, STON1, SMARCD2, SERTAD4, SAXO5, OR4N5, MAFF, TDRD5, SND1, CUL3, FNIP2, HGD, BCLAF3, AMER3,
TCTN2, TNFAIP6, B9D1, FARS2, ACOX1, SERPINB8, DAPP1, ZNF436, TMTC2, TOR1A, INHBE, CXCL6, C1S, SPTAN1, CLK4, PI16, CAPS2, LY6D, HVCN1, MRPL30, USP53, PPIL4, NOC4L, SS18, NLRC5,
RTP2, PJA1, HMOX2, HOATZ, TRMO, BZW1, BLVRB, BAG4, SMAD4, SYNPR, KAT6A, NDUFAF3, PTPDC1, UMPS, DUSP19, EFHC1, DDIT3, MEX3D, PRDM11, FUBP3, SLC39A6, TTC36, NUP93, SPATA25, FNDC3A,
PMS1, TKTL2, SYF2, RHOT2, TTLL6, MIB1, HOXB2, CSRP2, TMEM200A, DENND6A, PHAX, TRMU, EQTN, ARK2N, PISD, CLEC1A, ITCH, PSMA1, H2AC4, LRCOL1, MYNN, H2AZ2, NUP133, ZNF646, CDC42EP4,
LRCH2, LGALSL, TSC2, ARAP3, NCBP2, SLC66A2, INSIG2, PROP1, VGLL1, DPF3, LMNB2, DLG3, CD53, LRATD2, MMP10, BLOC1S6, ZBTB43, DUSP12, ABCB10, MTMR3, PMPCA, PRSS58, RPL23

Low expression (584):
C14orf180, GABRA6, GSDMA, MSGN1, ZCCHC4, IL7, LCK, S100A9, TMEM240, GNMT, CDC34, MYH4, CCR9, CLIC5, TIMD4, CREB3L3, ALDH1L2, ANGPT1, SH3BP5L, UBE2F, CCDC70, ARL11, CNTD1, ZNF750, PADI1,
ETV6, CRYBB1, NELFE, LIAS, RUSC2, MAP3K11, BLM, ZNF438, MPZ, MS4A6A, ROPN1L, FHIT, LILRB3, OSBPL1A, CALML5, AGRP, ARHGEF19, CIMAP1A, EXOC3L4, INHBC, SHH, SLC33A1, OR11L1, ITGB3, MPEG1,
CFAP20, UBIAD1, NXPH4, MRPS12, F9, PLBD1, CENPH, PAICS, EPB42, DNAAF2, LRRC14, NTSR1, CXCL16, ZFP82, ACADS, ST6GALNAC4, CD274, ADH7, HELQ, SDCBP2, ARFIP1, FAM227B, PROCR, GAB2, ACKR4,
TAS2R46, NEGR1, F2, IL20RB, FIGNL1, SACK1H, BRPF3, ADGRF2P, LRIT2, ABCA6, CDYL2, EDA2R, MDC1, CDCP2, ZNF691, VPS72, ODF2L, IAPP, EZR, COL5A2, CD79B, MOS, TIMM50, CRP, NDP,
S100A5, TSSC4, FGF6, SPC24, ZFP42, ZBTB7C, ZNF580, ARHGAP25, PAX8, TFEC, DEPP1, IMPA2, HYAL3, GNPDA2, ACSM5, PEX5, RASSF7, SMPD1, ADM, TAF1D, DLX1, ANKRD16, TLE6, OS9, GALNTL5,
CHD9, KGD4, RAB2B, TTLL1, TXN, SDR9C7, SLC16A6, RND3, AP3S2, PLET1, PIGX, SPOCK1, CCKBR, CNR2, TRIM60, MED23, PPCS, LAD1, SELENOT, VTA1, BAG2, WNT4, ATP6V1B1, NSUN5, HS1BP3,
SLC68A1, C12orf42, TIMM22, STN1, PTPRT, PGD, LGALS2, CDX2, SDF2, SNX8, KCNK13, TNN, AKAP6, ALG14, ZFP69, CLDN9, RIPPLY3, APLF, NEK2, GNG11, CFAP298, KCNE2, FUCA2, MBNL2, NUAK1,
SLA, FBRSL1, KRTCAP2, NRAS, EAF1, STAC2, CPAP, IMPG2, KPLCE, TAP2, C3orf52, CAMKMT, ELOC, AMZ1, NPFFR2, NIPBL, PIGM, UBE2Q1, VPS37A, CENPI, TGFBR1, HIP1, TRHR, IL36B, HAO1,
KIAA0513, MYO1C, ADAM19, MUC13, DAB2IP, BID, RNF115, TERF1, KNL1, MRGPRE, SFRP1, ITGA3, EPX, CPXCR1, NIBAN1, TTLL12, DMRT1, SRXN1, OTOL1, CYSLTR1, COL9A1, TXLNA, LPAR3, EMILIN2, ETAA1,
ADAM21, ZDHHC5, FADS3, SLC5A11, PTGDR2, DHRS11, CBX3, OSGIN1, JAML, ARHGEF12, GPT, CFAP68, SLAMF7, KRT7, GEM, BNIP1, SNRPD2, DOK5, ISX, GSR, L2HGDH, FGF19, YAP1, ADAM2, CHCT1,
SNX5, EIF2A, DDX27, MYO1G, ZBP1, HEXD, CANT1, EMD, ITGAD, B3GNT8, OPRD1, ETNK2, CCDC54, FGD3, ABCB4, TMEM147, ADAMTS2, CCN5, MICAL3, XIRP1, IL17F, KARS1, ZNF420, GBA1, SLC16A8,
TASP1, URB2, TAX1BP1, MEP1A, LY6G5C, PRSS56, RABL2A, GRIN3B, FBLN5, INTS7, LSM2, SSR4, C10orf88, TMC2, ASB5, DPEP3, PSMD12, CLCN6, DLX2, SRGAP2, PSMA8, DPH2, MEI1, SCN4A, TMCC2,
FGD2, AXDND1, ZRANB3, MRPL32, LIFR, PLLP, ACACB, RAB19, SOX6, RAB7B, SHISAL2B, HMOX1, GNAT1, PCDHA6, ZKSCAN8, ADAMDEC1, GFUS, ATG2A, AQP5, ABCD4, CCDC146, FOXP3, TRMT10A, LIG1, TOPORS,
FBXL21P, PCYT1B, TRPM2, PHPT1, MRPS2, ADRM1, BCR, LGALS3, ITGB1BP2, FETUB, BTK, NME8, CDC37, DYNLT4, MCRS1, BNIP3, VIP, PIF1, TMEM140, TLN2, BAZ2B, TSSK3, DPH7, AGPS, KLK7,
ACOT8, TRAF3, TMEM50B, MUC5B, UBE2A, RAB22A, CCNB1, CDCA2, TMPRSS11D, ZNF454, LDB2, UBL5, TBXAS1, VPS37B, LRWD1, TMEM215, SP8, MFNG, UPP2, TBX15, TMEM150B, RGS11, PTBP3, EPO, RBM19,
TMEM143, RBM15B, RIMS2, EDAR, SPATA22, FBLN7, TC2N, SLC10A7, STIL, TMUB1, KHDRBS3, BIRC2, VIL1, GOT1, POLR3C, MAP3K13, NOG, FAM180A, PLA2R1, PIR, SIRT5, CDH3, FDFT1, HDLBP, TSHZ2,
BEGAIN, SLC2A8, CASK, P4HA2, CASP4, CFAP263, SLC43A1, STON2, LYZL1, QPRT, CAPG, AHSG, ACBD6, GRHPR, FKBP6, VILL, ABCC9, DBNL, LRRC26, ZG16, COL4A4, ABRA, NSDHL, RAP1GDS1, MIPOL1,
ZNF503, SCYL1, TSGA10IP, SBSN, GALNT11, ASCC3, GGT6, CAVIN2, CYB5B, TCAIM, LMX1B, RUNX1, GLMP, FBXO16, WBP4, PAFAH2, ABCA3, YEATS2, VCL, FAM162A, MITF, MORC4, SSTR5, VARS2, RNF130,
NAA16, ST8SIA5, GINS4, TMEM97, BTN1A1, TUT1, AP1G2, INTS1, PANX1, MYCT1, PRDX4, NRTN, C1orf162, C14orf93, CERCAM, FBN2, ALLC, PAG1, ANXA9, COL24A1, GTF2H4, TUBGCP4, ALPK2, GADD45B, CNOT4,
LY96, ART3, ANGPTL1, PRKCI, RFTN2, MELTF, BIK, PLXNA3, MSLN, DMBX1, IFNAR1, KCNV1, DDIAS, GEMIN7, PARP3, EPS8L3, TUBA1B, FSCN2, LOX, POU2F1, KHK, C5orf52, ERAL1, PCMTD1, SYCE2,
TM6SF1, ADAMTS14, MPZL2, IGF2BP3, CXCR5, TAS2R7, LOC81691, REX1BD, ANKRD11, DTNBP1, LRP2BP, CPSF3, IFT74, MEPE, PLAAT1, STOML2, SLC30A9, XDH, IGSF21, DOCK3, FBF1, DET1, EPM2A, RNF223, XIAP,
SNRNP27, ARHGEF16, TRAF3IP3, TEAD4, AVEN, IDE, MEA1, SLC5A1, CRLS1, PROSER1, CCL28, DHCR7, AOAH, RABAC1, CD22, ITSN2, NDUFAF1, FGF20, INO80D, LMOD2, GJD2, FRMPD1, EIF2B4, CBR1, MED4,
CD4, ACADSB, PCTP, SKIDA1, LNPK, CCDC32, MYDGF, ADGRL2, BCKDK, SLC16A4, PRSS16, AASDHPPT, DCAF10, ZIC4, NPAT, REEP5, LTO1, IFNLR1, ZNF511, TK1, PTGER3, KLC1, CCDC39, ITFG1, PITX3,
EIF4A3, HABP4, ABCG8, F13A1, TMEM101, FBXO2, CTLA4, LONP2, GPANK1
